Organism: Escherichia coli K-12
Source: Gene Ontology annotations
Aspect: molecular function
Evidence codes: IBA biological aspect of ancestor; IDA direct assay; IEA electronic annotation

Genes annotated directly (1):
- nagA: enables, IDA PMID:16630633; IDA PMID:17567047; IDA PMID:17567048; IDA PMID:4861885; 3 more

GO term: N-acetylglucosamine-6-phosphate deacetylase activity
Catalysis of the reaction: H2O + N-acetyl-D-glucosamine 6-phosphate = acetate + D-glucosamine 6-phosphate.
Identifier: GO:0008448
Parent terms: is a hydrolase activity, acting on carbon-nitrogen (but not peptide) bonds, in linear amides; is a deacetylase activity
